# pleural empyema

Organism: Danio rerio
Source: Alliance of Genome Resources disease annotations
Evidence codes: IEA electronic annotation

A soft tissue infectious disease that involves accumulation of pus in the pleural cavity as a result of infection within the lung (pneumonia) or a lung abscess spreading into the space. The symptoms include cough, fever, chest pain, sweating and shortness of breath.

Associated genes (4):
- tncb (tenascin Cb): marker via orthology, IEA based on TNC (Hsa)
- plaub (plasminogen activator, urokinase b): implicated via orthology, IEA based on PLAU (Hsa)
- tnca (tenascin Ca): marker via orthology, IEA based on TNC (Hsa)
- plaua (plasminogen activator, urokinase a): implicated via orthology, IEA based on PLAU (Hsa)

Identifier: DOID:3798
Synonyms: abscess of pleural cavity; abscess of thorax; chest empyema; empyema of pleura; empyema of pleura without fistula; empyema with fistula
Parent terms: is a pleural disease; is a Empyema; is a Respiratory Tract Infections
